negative regulation of blood coagulation
Xenopus tropicalis, Gene Ontology annotations

Any process that stops, prevents, or reduces the frequency, rate or extent of blood coagulation.

Identifier: GO:0030195
Synonyms: down regulation of blood coagulation; down-regulation of blood coagulation; downregulation of blood coagulation
Parent terms: is a regulation of blood coagulation; is a negative regulation of coagulation; is a negative regulation of wound healing; is a negative regulation of hemostasis
Regulates: negatively regulates blood coagulation
Child terms with annotated genes: negative regulation of platelet activation (1); fibrinolysis (7); positive regulation of fibrinolysis (1)
Aspect: biological process
Evidence codes: IBA biological aspect of ancestor; IEA electronic annotation

Genes annotated directly (3):
- kng1 (kininogen 1): involved in, IBA
- serpine1 (serpin peptidase inhibitor, clade E (nexin, plasminogen activator inhibitor type 1), member 1): involved in, IBA
- serpine2 (serpin peptidase inhibitor, clade E (nexin, plasminogen activator inhibitor type 1), member 2): acts upstream of or within, IEA

Further genes annotated to more specific terms (9):
cpb2, fga, fgb, fgg, fgl1a, fgl1b, klkb1, plg, tmx1
